DNA replication factor C complex
Candidozyma auris, Gene Ontology annotations

A complex that loads the DNA polymerase processivity factor proliferating cell nuclear antigen (PCNA) onto DNA, thereby permitting processive DNA synthesis catalyzed by DNA polymerase. In eukaryotes the complex consists of five polypeptides.

Identifier: GO:0005663
Synonyms: activator 1 complex; RFC complex
Parent terms: is a protein-containing complex; part of replication fork
Aspect: cellular component
Evidence codes: IEA electronic annotation

Genes annotated directly (1):
- CJI97_000898: part of, IEA
